GO term: development of primary male sexual characteristics
Species: Gallus gallus
Database: Gene Ontology annotations
Description: The process whose specific outcome is the progression of the primary male sexual characteristics over time, from their formation to the mature structures. The primary male sexual characteristics are the testes, and they develop in response to sex hormone secretion.
Identifier: GO:0046546
Parent terms: is a development of primary sexual characteristics; part of male sex differentiation
Child terms with annotated genes: male gonad development (31)
Aspect: biological process
Evidence codes: IBA biological aspect of ancestor; IEA electronic annotation

Genes annotated directly (2):
- AMH (anti-Mullerian hormone): involved in, IBA
- LHFPL2 (LHFPL tetraspan subfamily member 2): involved in, IEA

Further genes annotated to more specific terms (31):
- ADAM20 (ADAM metallopeptidase domain 20)
- TCF21 (transcription factor 21)
- DMRT1 (doublesex and mab-3 related transcription factor 1)
- WT1 (Wilms tumor 1)
- ADAM32L2 (ADAM metallopeptidase domain 32-like 2)
- LHCGR (luteinizing hormone/choriogonadotropin receptor)
- MAMLD1 (mastermind like domain containing 1)
- GATA3 (GATA binding protein 3)
- SIX5 (SIX homeobox 5)
- FGF9 (fibroblast growth factor 9)
- A0A8V1A4K2
- LRP2 (LDL receptor related protein 2)
- ADAM32 (ADAM metallopeptidase domain 32)
- FSHR (follicle stimulating hormone receptor)
- ADGRG1 (adhesion G protein-coupled receptor G1)
- RARA (retinoic acid receptor alpha)
- TGFB2 (transforming growth factor beta 2)
- INHBA (inhibin beta A subunit)
- C18orf63 (chromosome 18 open reading frame 63)
- ADAM20L (ADAM metallopeptidase domain 20-like)
- NKX3-1 (NK3 homeobox 1)
- LRRC6 (leucine rich repeat containing 6)
- NR5A1 (nuclear receptor subfamily 5 group A member 1)
- SRD5A2 (steroid 5 alpha-reductase 2)
- SOX9 (SRY-box 9)
- TFAP2C (transcription factor AP-2 gamma)
- GATA4 (GATA binding protein 4)
- KIT (KIT proto-oncogene, receptor tyrosine kinase)
- GATA6 (GATA binding protein 6)
- AR (androgen receptor)
- ADAM32L1 (ADAM metallopeptidase domain 32-like 1)
